Organism: Mus musculus
Source: miEAA, TransmiR Transcription factors precursor

microRNAs (2):
mmu-mir-33, mmu-mir-12185

microRNA set: Smc5
